Organism: Schizosaccharomyces pombe
Source: PomBase single-locus phenotype annotations

Genes whose perturbation gives this phenotype (1):
- gef1 (RhoGEF for Cdc42 (Gef1)): gef1delta (deletion, microscopy) PMID:26941334; gef1delta (deletion, microscopy) PMID:30709916

Phenotype: actin cables present in decreased numbers during cytokinesis
A physical cellular phenotype observed in the vegetative growth phase of the life cycle in which cells contain fewer actin cables than normal during cytokinesis.
Identifier: FYPO:0006009
Synonyms: actin cables present in decreased numbers during cytokinesis during vegetative growth; actin cables present in reduced numbers during cytokinesis; fewer actin cables present during cytokinesis; formin-nucleated actin cables present in decreased numbers during cytokinesis
Parent terms: is a actin cables present in decreased numbers
